phosphatidylinositol-3,5-bisphosphate phosphatase activity
Gallus gallus, Gene Ontology annotations

Catalysis of the reaction: 1-phosphatidyl-1D-myo-inositol 3,5-bisphosphate + H2O = 1-phosphatidyl-1D-myo-inositol phosphate + phosphate.

Identifier: GO:0106018
Parent terms: is a phosphatidylinositol bisphosphate phosphatase activity
Child terms with annotated genes: phosphatidylinositol-3,5-bisphosphate 5-phosphatase activity (1); phosphatidylinositol-3,5-bisphosphate 3-phosphatase activity (10)
Aspect: molecular function
Evidence codes: IBA biological aspect of ancestor; IEA electronic annotation

Genes annotated directly (2):
- MTMR6 (myotubularin related protein 6): enables, IBA; IEA
- MTMR8 (myotubularin related protein 8): enables, IBA

Further genes annotated to more specific terms (10):
FIG4 MTM1 MTMR1 MTMR14 MTMR2 MTMR3 MTMR4 PTPRQ SYNJ1 SYNJ2
